Gene set: rap80
Species: Homo sapiens
Database: Harmonizome dataset GeneRIF Biological Term Annotations
Set type: biological term
Association: gene-biological term associations from literature-supported statements describing functions of genes
Measurement: association by literature curation

Genes (20):
- ABRAXAS1 (abraxas 1, BRCA1 A complex subunit)
- BRCA1 (BRCA1 DNA repair associated)
- CDC20 (cell division cycle 20)
- CDH1 (cadherin 1)
- CDK1 (cyclin dependent kinase 1)
- MDC1 (mediator of DNA damage checkpoint 1)
- MDM2 (MDM2 proto-oncogene)
- NMRAL1 (NmrA like redox sensor 1)
- NR6A1 (nuclear receptor subfamily 6 group A member 1)
- PALB2 (partner and localizer of BRCA2)
- RAD18 (RAD18 E3 ubiquitin protein ligase)
- RNF168 (ring finger protein 168)
- RNF169 (ring finger protein 169)
- RNF4 (ring finger protein 4)
- RNF8 (ring finger protein 8)
- TP53 (tumor protein p53)
- UBC (ubiquitin C)
- UBE2I (ubiquitin conjugating enzyme E2 I)
- UBE2N (ubiquitin conjugating enzyme E2 N)
- UIMC1 (ubiquitin interaction motif containing 1)
